Kenny-Caffey syndrome type 1
Drosophila melanogaster, Alliance of Genome Resources disease annotations

A Kenny-Caffey syndrome that has material basis in homozygous or compound heterozygous mutation in the TBCE gene, encoding tubulin-specific chaperone E, on chromosome 1q42.

Identifier: DOID:0080722
Synonyms: KCS1; Kenny-Caffey syndrome, autosomal recessive; Kenny-Caffey syndrome, autosomal recessive form; Kenny-Caffey syndrome, type I
Parent terms: is a autosomal recessive disease; is a Kenny-Caffey syndrome
Evidence codes: IEA electronic annotation

Associated genes (1):
- Tbce (Tubulin-binding cofactor E): implicated via orthology, IEA based on TBCE (Hsa)
